GO term: protein insertion into mitochondrial membrane
Species: Sus scrofa
Database: Gene Ontology annotations
Description: The process that results in the incorporation of a protein into a mitochondrial membrane.
Identifier: GO:0051204
Synonyms: integral mitochondrial membrane protein localization; integral mitochondrial membrane protein positioning; localization of protein in mitochondrial membrane; positioning of protein in mitochondrial membrane; protein insertion into mitochondrion membrane; protein-mitochondrial membrane insertion
Parent terms: is a mitochondrial membrane organization; is a protein insertion into membrane; is a establishment of localization in cell; is a establishment of protein localization to organelle; part of protein localization to mitochondrion
Child terms with annotated genes: protein insertion into mitochondrial inner membrane from matrix (5); protein insertion into mitochondrial outer membrane (4)
Aspect: biological process
Evidence codes: IEA electronic annotation

Genes annotated directly (1):
- MAIP1 (matrix AAA peptidase interacting protein 1): involved in, IEA

Further genes annotated to more specific terms (8):
- BCS1L (BCS1 homolog, ubiquinol-cytochrome c reductase complex chaperone)
- COX18 (cytochrome c oxidase assembly factor COX18)
- MTCH1 (mitochondrial carrier 1)
- MTX1 (metaxin 1)
- MTX3 (metaxin 3)
- OXA1L (OXA1L mitochondrial inner membrane protein)
- TMEM126A (transmembrane protein 126A)
- TOMM70 (translocase of outer mitochondrial membrane 70)
